congenital myasthenic syndrome 20
Mus musculus, Alliance of Genome Resources disease annotations

A congenital myasthenic syndrome characterized by autosomal recessive inheritance of severe hypotonia associated with episodic apnea that has material basis in homozygous or compound heterozygous mutation in the SLC5A7 gene on chromosome 2q12.

Identifier: DOID:0110661
Synonyms: CMS20; congenital myasthenic syndrome 20 presynaptic
Parent terms: is a autosomal recessive disease; is a congenital myasthenic syndrome
Evidence codes: IEA electronic annotation

Associated genes (1):
- Slc5a7 (solute carrier family 5 (choline transporter), member 7): implicated via orthology, IEA based on SLC5A7 (Hsa)
